ciglitazone
Homo sapiens, DSigDB

Evidence: PubChem bioassay activity

Targets (7):
- NR1I2 (nuclear receptor subfamily 1 group I member 2): Potency 44.6684 uM
- NR1H4 (nuclear receptor subfamily 1 group H member 4): Ratio Potency (uM) 29.847 uM
- CYP19A1 (cytochrome P450 family 19 subfamily A member 1)
- PPARG (peroxisome proliferator activated receptor gamma): Potency 1.8996 uM; Ratio Potency (uM) 2.05113 uM
- TDP1 (tyrosyl-DNA phosphodiesterase 1): Potency 8.4144 uM
- USP1 (ubiquitin specific peptidase 1): Potency 19.9526 uM
- KAT2A (lysine acetyltransferase 2A): Potency 25.1189 uM; Potency 31.6228 uM
